Gene set: LINC00402
Species: Homo sapiens
Database: Enrichr library lncHUB lncRNA Co-Expression
Set type: genes whose expression correlates most with the named gene across public RNA-seq samples
Resource: https://amp.pharm.mssm.edu/lnchub/

Genes (100):
TMC8, CYTIP, CCL21, FYB1, FCER2, ZNF831, RAC2, HVCN1, ITK, RASAL3, CR1, RASGRP2, ICOS, FGD2, TRAF3IP3, SNX20, CD48, LCP1, CD28, CD6, SLAMF6, FOXP3, ARHGAP9, CCR4, AKNA,
SAMD3, BLK, TAGAP, GIMAP2, CD226, RCSD1, FCRL1, RIPOR2, IL7R, SLFN12L, PYHIN1, TBC1D10C, CD5, PTPN6, TIGIT, CLEC2D, ARHGAP30, ITGAL, NCR3, EVI2B, SCIMP, LTB, CD37, SMAP2, CR2,
GIMAP7, ACAP1, TLR10, BANK1, SP140, BTLA, ICAM3, GP1BA, SASH3, GPR18, KLRB1, WIPF1, IL10RA, P2RY10, CD22, LY9, ANKRD44, CYTH1, GPR183, WDFY4, IL16, CD53, FCMR, TNFRSF13C, IKZF1,
MS4A1, JAK3, STK17B, SIRPG, ATM, MAP4K1, HLA-DOB, ZNF80, CNR2, LIMD2, DENND1C, GIMAP1, CD19, IKZF3, PTPRC, KLRG1, CD40LG, CCR7, NLRC3, PARP15, S1PR4, LAX1, PAX5, ARHGAP25, PATL2
